Disease: sarcoma
Species: Drosophila melanogaster
Database: Alliance of Genome Resources disease annotations
Description: A cell type cancer that has material basis in abnormally proliferating cells derives from embryonic mesoderm.
Identifier: DOID:1115
Synonyms: connective and soft tissue neoplasm; sarcomas; tumor of soft tissue and skeleton
Parent terms: is a cell type cancer; is a Connective and Soft Tissue Neoplasms
Child terms with annotated genes: angiosarcoma (5); bone sarcoma (48); malignant fibrous histiocytoma (2); leiomyosarcoma (4); central nervous system sarcoma (1); breast sarcoma (3); germ cell and embryonal cancer (32); fibrosarcoma (2); Ewing sarcoma (3); liposarcoma (1); muscle cancer (11); carcinosarcoma (1); alveolar soft part sarcoma (1); uterine corpus sarcoma (1); endometrial stromal tumor (1); synovial sarcoma (2); epithelioid sarcoma (1); Kaposi's sarcoma (5); myeloid sarcoma (2); undifferentiated sarcoma (2)
Evidence codes: IEA electronic annotation

Associated genes (25):
- Ptp10D (Protein tyrosine phosphatase 10D): implicated via orthology, IEA based on PTPRB (Hsa)
- CG4461 (uncharacterized protein): implicated via orthology, IEA based on HSPB1 (Hsa)
- List (Lithium-inducible SLC6 transporter): marker via orthology, IEA based on Slc6a14 (Rno)
- p53 (p53): marker via orthology, IEA based on TP53 (Hsa) | implicated via orthology, IEA based on TP53 (Hsa); IEA based on Tp53 (Rno)
- caz (cabeza): marker via orthology, IEA based on FUS (Hsa)
- GlyT (Glycine transporter): marker via orthology, IEA based on Slc6a14 (Rno)
- CycG (Cyclin G): implicated via orthology, IEA based on CCNG1 (Hsa)
- CG13133 (uncharacterized protein): implicated via orthology, IEA based on HSPB1 (Hsa)
- Egfr (Epidermal growth factor receptor): marker via orthology, IEA based on EGFR (Hsa), ERBB3 (Hsa), ERBB4 (Hsa)
- sima (similar): marker via orthology, IEA based on HIF1A (Hsa)
- Nos (Nitric oxide synthase): marker via orthology, IEA based on NOS3 (Hsa)
- XNP (XNP): marker via orthology, IEA based on ATRX (Hsa)
- Ras85D (Ras oncogene at 85D): implicated via orthology, IEA based on Kras (Rno), Nras (Rno)
- PCNA (Proliferating cell nuclear antigen): marker via orthology, IEA based on PCNA (Hsa)
- Agps (Alkylglycerone phosphate synthase): implicated via orthology, IEA based on Agps (Rno)
- Adss (Adenylosuccinate synthetase): marker via orthology, IEA based on Adss1 (Rno), Adss2 (Rno)
- SREBP (Sterol regulatory element binding protein): implicated via orthology, IEA based on SREBF2 (Hsa)
- su(r) (suppressor of rudimentary): implicated via orthology, IEA based on Dpyd (Rno)
- Rho1 (Rho1): implicated via orthology, IEA based on Rhob (Rno)
- arm (armadillo): marker via orthology, IEA based on CTNNB1 (Hsa)
- PCNA2 (Proliferating cell nuclear antigen 2): marker via orthology, IEA based on PCNA (Hsa)
- Ptp4E (Protein tyrosine phosphatase 4E): implicated via orthology, IEA based on PTPRB (Hsa)
- l(2)efl (lethal (2) essential for life): implicated via orthology, IEA based on HSPB1 (Hsa)
- Pvr (PDGF- and VEGF-receptor related): marker via orthology, IEA based on KDR (Hsa); IEA based on KIT (Hsa)
- Rbf2 (Retinoblastoma-family protein 2): marker via orthology, IEA based on RB1 (Hsa)

Further genes annotated to more specific terms (78):
Alp1 Alp10 Alp11 Alp12 Alp2 Alp4 Alp5 Alp6 Alp7 Alp8 Alp9 awd btl Cbl Cdc42 Cdc5 CG10555 CG2972 CG33722 CG43366 CG4849 CG5916 CG7560 CG8197 Cht10
Cht7 Cht9 CrebB dally Dcr-1 Ddr E(bx) E(z) E2f1 Ercc1 foxo gsb gsb-n Hr38 htl Idgf1 Idgf2 Idgf3 Idgf4 Idgf5 Idgf6 InR Kdm3 kto lok
Mlh1 Msh6 mTor Myc nst Pgm1 phu prd Ptx1 Pvf1 r Rac1 Rac2 Rat1 salm salr scu smal Smox Snr1 spel1 Spn85F sr srl Tes
Timp ttv wit
